NNT (Homo sapiens): relations recorded in curated interaction databases

NNT interacts with AARS2 (BioGRID) [PMID 34079125]; ABCD3 (BioGRID) [PMID 22939629]; ACAD9 (BioGRID) [PMID 32877691]; ADGRE5 (IntAct/BioGRID) [PMID 28514442, 33961781]; AGPS (BioGRID) [PMID 31536960]; AGR2 (BioGRID) [PMID 30575818]; APOE (BioGRID) [PMID 31536960]; APP (BioGRID) [PMID 31536960]; ARHGAP24 (BioGRID) [PMID 36168627]; ARMCX3 (BioGRID) [PMID 31536960]; ASPH (BioGRID) [PMID 31536960]; ATL2 (IntAct/BioGRID) [PMID 26496610]; ATP2A2 (BioGRID) [PMID 31536960]; ATP5F1B (BioGRID) [PMID 22939629, 31536960]; ATP6V1A (BioGRID) [PMID 31536960]; ATP6V1B2 (BioGRID) [PMID 31536960]; ATP6V1E1 (BioGRID) [PMID 31536960]; ATP6V1F (BioGRID) [PMID 22939629]; AUH (BioGRID) [PMID 32877691]; BCKDHA (BioGRID) [PMID 31536960]; BCKDHB (BioGRID) [PMID 31536960]; BIRC3 (BioGRID) [PMID 30948266]; BSG (BioGRID) [PMID 34709727]; C15orf48 (BioGRID) [PMID 27499296]; C1QBP (BioGRID) [PMID 32877691].
NNT interacts with C1orf220 (BioGRID) [PMID 26186194]; C9orf78 (BioGRID) [PMID 35241646]; CANX (BioGRID) [PMID 31536960]; CAVIN1 (BioGRID) [PMID 31536960]; CCDC8 (BioGRID) [PMID 24711643]; CCDC90B (BioGRID) [PMID 32877691]; CFTR (IntAct) [PMID 36012204]; CLDN7 (BioGRID) [PMID 33961781]; CLPP (BioGRID) [PMID 32628020]; CNTRL (IntAct/BioGRID) [PMID 26638075]; COMT (BioGRID) [PMID 31536960]; COQ9 (BioGRID) [PMID 27499296]; CORO1C (BioGRID) [PMID 31536960]; COX15 (BioGRID) [PMID 32877691]; COX8A (BioGRID) [PMID 34079125]; CS (BioGRID) [PMID 32877691, 34079125]; CTNNB1 (BioGRID) [PMID 31536960]; CUL4A (BioGRID) [PMID 32235678]; CUL7 (BioGRID) [PMID 24711643]; CYC1 (BioGRID) [PMID 31536960]; DCTN1 (IntAct/BioGRID) [PMID 26638075]; ECSIT (BioGRID) [PMID 26186194]; EEF2 (BioGRID) [PMID 31536960]; EMC1 (BioGRID) [PMID 27342126]; EMC2 (BioGRID) [PMID 31536960].
NNT interacts with EMC4 (BioGRID) [PMID 31536960]; EMC8 (BioGRID) [PMID 31536960]; ETFA (BioGRID) [PMID 26186194]; FAF2 (BioGRID) [PMID 26186194]; FANCD2 (BioGRID) [PMID 31180492]; FASTKD5 (BioGRID) [PMID 32877691]; FBF1 (IntAct/BioGRID) [PMID 26638075]; FKBP8 (BioGRID) [PMID 22939629]; GATA3 (IntAct/BioGRID) [PMID 34591612]; GATD3 (BioGRID) [PMID 32877691]; GFM1 (BioGRID) [PMID 32877691]; GLUD1 (BioGRID) [PMID 31536960]; GPRC5C (IntAct/BioGRID) [PMID 28514442, 33961781]; HINT2 (BioGRID) [PMID 32877691]; HK1 (BioGRID) [PMID 31536960]; HMOX2 (BioGRID) [PMID 31536960]; HNRNPA1 (BioGRID) [PMID 17643375]; HSPA1A (BioGRID) [PMID 32687490]; HSPA1B (BioGRID) [PMID 32687490]; HSPA7 (BioGRID) [PMID 32687490]; HSPB1 (BioGRID) [PMID 30669930]; HSPD1 (IntAct/BioGRID) [PMID 29568061]; HUWE1 (IntAct/BioGRID) [PMID 26496610]; LACTB (BioGRID) [PMID 31536960]; LAMTOR2 (BioGRID) [PMID 31536960].
NNT interacts with LAMTOR3 (BioGRID) [PMID 22939629]; LONP1 (BioGRID) [PMID 31536960, 32877691]; LRPPRC (BioGRID) [PMID 31536960, 32877691]; LRRC59 (BioGRID) [PMID 31536960]; LRRK2 (IntAct) [PMID 31046837]; MAPT (IntAct) [PMID 35063084]; MCU (BioGRID) [PMID 32877691]; MCUB (BioGRID) [PMID 32877691]; MCUR1 (BioGRID) [PMID 32877691]; MDH2 (BioGRID) [PMID 32877691]; MME (IntAct/BioGRID) [PMID 17342744]; MRPL11 (BioGRID) [PMID 32877691]; MRPL58 (BioGRID) [PMID 32877691]; MRPS26 (BioGRID) [PMID 32877691]; MRRF (BioGRID) [PMID 32877691]; MTG2 (BioGRID) [PMID 32877691]; MTIF2 (BioGRID) [PMID 32877691]; MTIF3 (BioGRID) [PMID 32877691]; MTNAP1 (BioGRID) [PMID 32877691]; MTRES1 (BioGRID) [PMID 32877691]; MTRF1 (BioGRID) [PMID 32877691]; MTRF1L (BioGRID) [PMID 32877691]; MVP (BioGRID) [PMID 21988832]; MYH9 (BioGRID) [PMID 35271311]; NDUFA4 (BioGRID) [PMID 27499296].
NNT interacts with NDUFA8 (BioGRID) [PMID 31536960]; NDUFA9 (BioGRID) [PMID 22939629, 31536960]; NDUFS1 (BioGRID) [PMID 31536960]; NDUFS3 (BioGRID) [PMID 31536960]; NDUFS6 (BioGRID) [PMID 22939629]; NDUFS7 (IntAct/BioGRID) [PMID 28514442, 31536960, 33961781]; NDUFS8 (BioGRID) [PMID 31536960]; NDUFV1 (BioGRID) [PMID 31536960]; NDUFV2 (BioGRID) [PMID 31536960]; NEIL3 (IntAct/BioGRID) [PMID 26496610]; NPHP1 (IntAct/BioGRID) [PMID 26638075]; NRP1 (BioGRID) [PMID 34709727]; NTRK1 (BioGRID) [PMID 25921289]; OFD1 (IntAct/BioGRID) [PMID 26638075]; P4HA1 (BioGRID) [PMID 31536960]; PDE2A (BioGRID) [PMID 33087821]; PDHA1 (BioGRID) [PMID 31536960, 34079125]; PDHB (BioGRID) [PMID 31536960]; PHB1 (BioGRID) [PMID 31536960]; PLEKHA4 (BioGRID) [PMID 31091453]; PMPCA (BioGRID) [PMID 32877691]; PMPCB (BioGRID) [PMID 32877691]; POFUT1 (BioGRID) [PMID 22939629]; PON2 (BioGRID) [PMID 31536960]; POR (BioGRID) [PMID 31536960].
NNT interacts with PPA2 (BioGRID) [PMID 26186194]; PRPF3 (BioGRID) [PMID 22939629]; PTCD1 (BioGRID) [PMID 22939629]; RCN2 (BioGRID) [PMID 31536960]; RHOG (BioGRID) [PMID 31871319]; RNF4 (BioGRID) [PMID 29180619]; RPGRIP1L (IntAct/BioGRID) [PMID 26638075]; RPN2 (BioGRID) [PMID 36168628]; RPUSD4 (BioGRID) [PMID 32877691]; SF1 (BioGRID) [PMID 22939629]; SHMT2 (BioGRID) [PMID 31536960]; SIRT7 (BioGRID) [PMID 22586326]; SLAIN2 (IntAct/BioGRID) [PMID 26496610]; SLC25A12 (BioGRID) [PMID 31536960, 32877691]; SLC25A13 (BioGRID) [PMID 31536960]; SLC25A6 (BioGRID) [PMID 22939629]; SLC26A2 (BioGRID) [PMID 22939629]; SSBP1 (BioGRID) [PMID 32877691]; STAU1 (BioGRID) [PMID 36232890]; SURF1 (BioGRID) [PMID 32877691]; SUSD4 (IntAct/BioGRID) [PMID 26186194, 28514442, 33961781]; TBRG4 (BioGRID) [PMID 32877691]; TENT4B (BioGRID) [PMID 26496610]; THY1 (BioGRID) [PMID 22939629]; TIMM10 (BioGRID) [PMID 22939629].
NNT interacts with TMEM70 (BioGRID) [PMID 32877691]; TP53 (BioGRID) [PMID 32807901]; TPP1 (BioGRID) [PMID 31536960]; TRAP1 (BioGRID) [PMID 34079125]; TRIM25 (BioGRID) [PMID 29117863]; TRIM37 (BioGRID) [PMID 32908313]; TRIM67 (BioGRID) [PMID 36215168]; TRUB2 (BioGRID) [PMID 32877691]; TSFM (BioGRID) [PMID 32877691]; TUFM (BioGRID) [PMID 31536960, 32877691]; TXNRD1 (BioGRID) [PMID 31536960]; UGT2B7 (IntAct) [PMID 24366439]; UQCR11 (BioGRID) [PMID 22939629]; UQCRC1 (BioGRID) [PMID 31536960]; UQCRC2 (BioGRID) [PMID 31536960]; UQCRFS1 (BioGRID) [PMID 33961781]; UQCRH (BioGRID) [PMID 31536960]; USP11 (BioGRID) [PMID 36490346]; VCP (BioGRID) [PMID 31536960]; VIRMA (BioGRID) [PMID 29507755]; VWA8 (BioGRID) [PMID 32877691]; ZRANB1 (BioGRID) [PMID 35944360].